Transcription factor: GBX2 (gastrulation brain homeobox 2)
Species: Homo sapiens
Database: ChEA3, ARCHS4 co-expression library
Content: the 300 genes whose expression follows the factor's most closely across public RNA-seq samples

Co-expressed genes (300):
EN2 POU3F3 SEMA5B PTN IRX1 PCDHB12 CRB2 MATCAP1 SOX1 NES FGFBP3 CNTFR MARCKSL1 ACTG1 DPYSL5 TRIB2 ADGRL2 POU3F2 BOC TUBB2B IL17RD DPPA5P1 HES4 CARS2 TSPAN11
ZIC1 YWHAE CDH2 PEG10 CNPY1 VANGL2 TMEM200C IGFBPL1 CLLU1-AS1 IGF2BP2 ATOH8 LLGL1 CBX1 AUTS2 DPYSL4 ADAMTS7 DCLK2 FZD3 TMEFF1 MYH10 VIM RCOR2 MDK RPS15AP38 SPRED1
IGDCC3 GLI2 ARVCF SMARCA4 TENM3 IGFBP2 ZNF618 FSCN1 RPRML EFNB2 TRBVA TUBA1A SEPTIN11 SPRY4 SALL2 HMGA2 HMGCS1 WSCD1 SOX12 DBN1 SOX21 RAB11FIP3 GPC4 QKI DTX4
EFS NLGN2 RGMA HES5 PTMS IGF2BP1 CACNG7 OR10J4 SMO MACROH2A2 DCHS1 TTYH1 SPRY1 FAM171A2 FGFR1 METRN AFDN ZNF423 LRRC55 SDK2 B4GALNT4 KIF1B SOX2 HS6ST1 RCN1
SOX3 MN1 EXTL3 SBK1 CDH4 PCGF2 SCRN1 PCDHGB6 BASP1 GRIA1 DDR1 PRAMEF11 POU3F4 CRISPLD1 RACK1 KHDC1P1 LIFR MAGED4B PTPRS RFX4 MDFI ZSCAN5B PCDH8 ST6GALNAC5 PRAMEF22
GLI3 LRRN1 TTYH3 SPSB4 NELFE DUXA TSPAN18 LEUTX ISYNA1 CLSPN ZNF219 UCHL1 SDK1 RND2 PRAMEF25 CCDC74A PEA15 CADM4 FZD2 PLPPR3 GGN PRAMEF4 IRX2 CDH24 STMN3
COL26A1 TUBB CTXN1 PRAMEF5 CENPV PHF21B NPAS3 NT5DC2 TPRX2 GREB1L CSRP2 DPYSL3 CACHD1 SEMA6A SIPA1L2 ST8SIA2 LYPD6 IGLON5 TPRX1 NR2F1 SMARCB1 TUBB2A PRAMEF15 MPDZ PAX3
NAT14 DENND2A PRAMEF19 MEGF10 MEX3A SNRPGP7 FAM181A TUBA1B PTPRD ODC1 ABI2 PCDH19 TUBB3 FIGN FADS2 CD276 SEPTIN3 TEAD2 PRAMEF6 CARHSP1 RNF20 GPC2 HNRNPCL3 PRAMEF9 LMNB2
WLS MID1 NTRK2 SEPTIN2 DDAH2 CHST3 RUFY3 ELFN1 PRAMEF18 ERH MBD3L2 LRRC4B MAGEF1 YBX1 NETO2 RPL13 RGS20 JAM3 SDC3 APP ZNF735 LSS LAMC1 JPT1 RPL39P6
PTOV1 RGMB SH3BP4 BMS1P10 ZNF48 CAMSAP1 RHBDL3 ARHGAP21 FAM171A1 HIP1 C1DP2 LYPD1 SIX5 LMNB1 C1DP4 TMEM8B KHDRBS1 RPL17 FOXR1 PSRC1 NSD2 MAP6 EPHB2 CBX2 NEO1
XXYLT1 CRMP1 ANKRD13B MTCL3 GOLGA2P7 MIDN RCN2 PRAMEF20 GNB1 CSNK1E FBXL19 MEGF8 RAC3 SALL1 FAM168B PLEKHG1 TMEM47 MYEF2 GPM6B MRFAP1 NOVA1 PXDNL HNRNPAB STOX2 ZNF532
NONO ID3 TYMS RBFOX2 LSM14B DCLK1 H2AX SDC2 FRMD4A UBFD1 GPR153 DYNLL2 RPL17P25 FEZ1 TCF7L1 TCF12 CDON PRRC2B GDF10 HMGN1 EFNB1 B4GALT2 ILF3 YES1 RPL17P37
